Phenotype: protein signaling variant
Species: Caenorhabditis elegans
Database: WormBase phenotype annotations
Description: Any variation in a series of protein mediated signals that help relay information within the cell, and thereby affecting changes in the functioning of the cell, compared to control.
Identifier: WBPhenotype:0001207
Parent terms: is a organism homeostasis metabolism variant

Genes whose perturbation gives this phenotype (4):
- heri-1 (Chromo domain-containing protein): (allele) WBPaper00028963
- flr-4 (Serine/threonine-protein kinase flr-4): (allele) WBPaper00055060; (RNAi) WBPaper00055060
- rgs-3 (RGS domain-containing protein;Regulator of G-protein signaling rgs-3): (allele) WBPaper00028963
- mig-21 (Abnormal cell migration protein 21): (allele) WBPaper00040419
